GO term: negative regulation of collagen fibril organization
Species: Sus scrofa
Database: Gene Ontology annotations
Description: Any process that stops, prevents or reduces the frequency, rate or extent of collagen fibril organization.
Identifier: GO:1904027
Synonyms: down regulation of collagen fibril organisation; down regulation of collagen fibril organization; down regulation of fibrillar collagen organization; down-regulation of collagen fibril organisation; down-regulation of collagen fibril organization; down-regulation of fibrillar collagen organization
Parent terms: is a negative regulation of extracellular matrix organization; is a regulation of collagen fibril organization
Regulates: negatively regulates collagen fibril organization
Aspect: biological process
Evidence codes: IEA electronic annotation

Genes annotated directly (2):
- EMILIN1 (elastin microfibril interfacer 1): involved in, IEA
- CHADL (chondroadherin like): involved in, IEA
